Organism: Homo sapiens
Source: DGIdb

Targets (48):
- ERBB2 (erb-b2 receptor tyrosine kinase 2): CGI, FDA, PharmGKB
- MAP4K5 (mitogen-activated protein kinase kinase kinase kinase 5): DTC
- NEK2 (NIMA related kinase 2): DTC
- RB1 (RB transcriptional corepressor 1): CGI, CIViC, JAX-CKB
- CLK4 (CDC like kinase 4): DTC
- TAOK1 (TAO kinase 1): DTC
- SMARCA4 (SWI/SNF related BAF chromatin remodeling complex subunit ATPase 4): CIViC
- CCND2 (cyclin D2): CGI, ClearityFoundationBiomarkers
- CDK9 (cyclin dependent kinase 9): DTC
- PAK4 (p21 (RAC1) activated kinase 4): DTC
- CCNE2 (cyclin E2): CIViC
- PRKAA1 (protein kinase AMP-activated catalytic subunit alpha 1): DTC
- DYRK1A (dual specificity tyrosine phosphorylation regulated kinase 1A): DTC
- DYRK1B (dual specificity tyrosine phosphorylation regulated kinase 1B): DTC
- CCND1 (cyclin D1): inhibitor; CGI, ChEMBL, ClearityFoundationBiomarkers, DTC
- ALK (ALK receptor tyrosine kinase): DTC
- NRAS (NRAS proto-oncogene, GTPase): JAX-CKB
- PIK3CA (phosphatidylinositol-4,5-bisphosphate 3-kinase catalytic subunit alpha): CIViC, JAX-CKB
- PRKD3 (protein kinase D3): DTC
- MAPK8 (mitogen-activated protein kinase 8): DTC
- MAP4K4 (mitogen-activated protein kinase kinase kinase kinase 4): DTC
- CDK6 (cyclin dependent kinase 6): inhibitor; CancerCommons, ChEMBL, ClearityFoundationClinicalTrial, GuideToPharmacology, MyCancerGenome, MyCancerGenomeClinicalTrial
- CDK5 (cyclin dependent kinase 5): DTC
- FLT3 (fms related receptor tyrosine kinase 3): JAX-CKB
- PRKX (protein kinase cAMP-dependent X-linked catalytic subunit): DTC
- PTEN (phosphatase and tensin homolog): JAX-CKB
- ESR1 (estrogen receptor 1): CGI, CIViC, FDA, PharmGKB
- ESR2 (estrogen receptor 2): PharmGKB
- CDKN2B (cyclin dependent kinase inhibitor 2B): CIViC
- PGR (progesterone receptor): PharmGKB
- CLK2 (CDC like kinase 2): DTC
- CCND3 (cyclin D3): CIViC, ClearityFoundationBiomarkers
- RPS6KA3 (ribosomal protein S6 kinase A3): DTC
- CCNE1 (cyclin E1): CIViC
- KRAS (KRas proto-oncogene, GTPase): CIViC
- RET (ret proto-oncogene): DTC
- MET (MET proto-oncogene, receptor tyrosine kinase): DTC
- DAPK3 (death associated protein kinase 3): DTC
- CDKN2A (cyclin dependent kinase inhibitor 2A): CIViC, ClearityFoundationBiomarkers, JAX-CKB, OncoKB, PharmGKB
- CHEK1 (checkpoint kinase 1): DTC
- MAPK9 (mitogen-activated protein kinase 9): DTC
- BRAF (B-Raf proto-oncogene, serine/threonine kinase): JAX-CKB
- MAP4K2 (mitogen-activated protein kinase kinase kinase kinase 2): DTC
- ROCK2 (Rho associated coiled-coil containing protein kinase 2): DTC
- MST1R (macrophage stimulating 1 receptor): DTC
- TP53 (tumor protein p53): JAX-CKB
- LRRK2 (leucine rich repeat kinase 2): DTC
- CDK4 (cyclin dependent kinase 4): inhibitor; CGI, CIViC, CancerCommons, ChEMBL, ClearityFoundationBiomarkers, ClearityFoundationClinicalTrial, DTC, GuideToPharmacology, MyCancerGenome, MyCancerGenomeClinicalTrial, OncoKB

Compound: PALBOCICLIB
